# PMC2866141 F4

Organism: Homo sapiens
Source: Enrichr library PFOCR Pathways 2023
Set type: genes read from a pathway figure of a published paper
Resource: https://pfocr.wikipathways.org/

Genes (9):
MAL, TRAF6, CD14, JAK2, MYD88, IRAK1, TOLLIP, IRAK4, TIRAP

Study: PMC2866141
